Organism: Homo sapiens
Source: miEAA, miRPathDB GO Biological process mature

microRNAs (12):
hsa-miR-125b-1-3p, hsa-miR-135a-5p, hsa-miR-144-5p, hsa-miR-145-5p, hsa-miR-146a-5p, hsa-miR-200a-3p, hsa-miR-203a-3p, hsa-miR-223-3p, hsa-miR-23b-3p, hsa-miR-27a-5p, hsa-miR-422a, hsa-miR-574-3p

microRNA set: regulation of tissue remodeling
